Laryngeal_muscle
Homo sapiens, Enrichr library Jensen TISSUES

Set type: genes or proteins expressed in a tissue or cell type
Resource: http://tissues.jensenlab.org/

Genes (10):
RIMS3, MYH15, MYH14, MYH6, MYH4, CHRNE, MYH7B, RILPL1, FOXB1, CHRNG
